Organism: Drosophila melanogaster
Source: Gene Ontology annotations
Aspect: molecular function
Evidence codes: IBA biological aspect of ancestor

Genes annotated directly (1):
- CG12016 (uncharacterized protein): enables, IBA

GO term: nicotinate riboside kinase activity
Catalysis of the reaction: N-ribosylnicotinate + ATP = ADP + 2 H+ + nicotinate mononucleotide.
Identifier: GO:0061769
Synonyms: nicotinic acid riboside kinase activity; ribosylnicotinate kinase activity; ribosylnicotinic acid kinase activity
Parent terms: is a kinase activity; is a phosphotransferase activity, alcohol group as acceptor
